# Batten disease

Organism: Homo sapiens
Source: Enrichr library Jensen DISEASES
Set type: genes associated with a disease
Resource: http://diseases.jensenlab.org/

Genes (15):
BTN1A1, ACP2, SNX4, DOLPP1, VTI1B, KCTD7, STX5, CPLANE2, YIF1A, HOOK1, ARHGAP21, LRRC15, PSD2, CLN3, SLC66A1
